Organism: Homo sapiens
Source: Harmonizome dataset GeneRIF Biological Term Annotations
Set type: biological term
Association: gene-biological term associations from literature-supported statements describing functions of genes
Measurement: association by literature curation

Genes (400):
RAC1, ALPI, NR3C1, MTHFR, PTPN2, FGF23, GH1, GSTM1, LEP, APC, CRH, SERPINE1, CEACAM6, SOCS3, XIAP, POU2F1, PCDH15, TLR3, FCRL3, KCNN3, TIMP1, CFB, ICAM1, OPRK1, TNFRSF11B,
MUC5AC, PTPN22, RETN, IL27, LTA, LRBA, TPH2, CRP, LGALS3, TFF2, IMPDH1, PHB1, CCL15, FCGR3A, MUC16, CXCL9, AGER, CRHR1, MMP2, NELL1, MMP1, TLR2, LCT, CASP9, CREM,
TIRAP, F13A1, IGF1, IL10, ACE, IL17F, CYP2D6, SLC9A2, IL23A, FOXO4, FHIT, MIR21, HP, TLR4, S100A1, COMT, CCL20, MCC, FLG, F3, IL19, MGLL, IL17A, S100A9, AQP4,
IL33, PDCD4, APOA4, FCGR2A, CNR1, NKRF, GHRL, CCL14, GPBAR1, IL6ST, NAT1, GCG, NKX2-3, NR1H4, MIR150, ITPA, TRPV1, ADAMTS13, G6PC3, EPHX1, ITGA4, IL1R1, SLC9A3, IL13, SLC18A3,
MICA, CD209, MIR132, PROC, CYBB, DEFB1, CDC42, TACR1, CD163, BDKRB1, FGL2, CARTPT, TNFSF10, EGF, ALOX5, LY96, KITLG, IL24, ENTPD1, CLDN2, S100A12, MIR224, TNFRSF12A, FOS, DPP4,
SIRPA, GLI1, SLC6A9, BDNF, TGFB1, TPSAB1, CDH1, NFKBIA, KRT8, FLNA, S100A10, RUNX3, CCND1, CLDN1, VDR, CCR9, CHGA, PRDM1, SRC, HAMP, OCLN, ENPP2, GC, SLC6A4, AOC1,
COL6A5, IL18, CTLA4, TRAF5, MLN, F2RL3, AGT, CXCL12, CCR3, CD40, IL21R, IL1RN, PTGS2, DLG5, IL23R, STK39, MUC4, TPMT, CCL2, IRGM, TNFRSF6B, IL33R, FGF2, TTC7A, AGTR1,
MIR29B1, SELP, TGFBR1, KLB, SLC23A1, MIR155, TRIB2, CX3CL1, MST1, EBI3, KIT, IDO1, XDH, CLMP, ADIPOQ, ADAM15, IGSF6, PTPRC, MT-ATP8, HLA-G, MIF, GDF15, C3, IL6R, IL1B,
CXCL10, CDKN2A, CUX1, MUC2, CXCL8, NTS, RIPK2, NOD1, CDKN1A, PON1, RNASE3, ICOS, ACP1, IGF1R, IL6, STAT3, TREM1, CD1D, COL16A1, NOD2, MICB, IDH1, CCL26, ANGPT2, VIPR1,
ITLN1, CD24, CXCR4, IL15, HTR2B, SMAD7, TGM2, IL10RB, IL2RB, CD274, SCN5A, STAT4, F13B, IL2, MIR342, IRAK3, CXCR3, JAK2, PKM, IL25, OTUD7B, ADGRF3, MSH6, CNR2, AHR,
TRPV4, CD14, CCNE1, DEFA3, ATG16L1, ABCG2, SELL, EGR1, NAT2, MIR31, S100A8, DEFA1, HSPD1, SLC11A1, MMP9, CTNNB1, GNB3, MMP3, MLH1, LCN2, SCG2, LTF, TFF1, ATG16L2, HTR3A,
IL10RA, MBL2, MIR29A, IL18BP, TPH1, HMGB1, FGFR4, ARPC2, MAPK8, GZMB, AFP, ANO6, XBP1, CHGB, TSPO, PTCH1, MUC13, CLEC4A, TRAF3, F5, FAS, TSLP, CXCL16, KRT7, IL37,
TNFSF12, IL15RA, NAMPT, ABCB1, ANGPT1, IFNG, NGF, VNN1, TNF, PSTPIP1, MYLK, DEFA5, LAMA5, NTSR1, DAD1, ADAM17, IRF5, SELENOP, EPX, NOX1, IGFBP3, KRT20, PPARG, SPP1, CD40LG,
NR1I2, SFTPD, FOXP3, CD36, CFTR, SLC22A4, MT-ATP6, TLR9, PTGES, IL31, CDKN1B, IBD5, VEGFA, ESR1, MYO9B, MLKL, EDN1, PDGFRA, HSD11B1, MAGI2, PLAT, HSP90AA1, SERPINB1, BDKRB2, PON2,
PON3, HSPE1, IL2RA, CLEC7A, STAT5B, ERBB2, TRAF2, TIAL1, TRAF1, TLE1, AGR2, SLC22A5, IL4, MEFV, TNFSF15, F2, MUC1, SLC15A1, SLC5A7, LRRK2, ADRA2A, TIMP4, TMEFF2, HTR3E, MIR29B2,
TAC4, TP53, NFKB1, RASSF1, NXPH1, AMACR, IL21, ANG, P2RX7, CMA1, CD4, IL12B, MAST3, GSTP1, SMAD2, DEFB4A, GSTT1, SLC38A9, NTN1, ALDH2, HTR2A, SELENOS, IL22, GPER1, STAT6

Set: bowel
